Transcription factor: Zkscan1 (zinc finger with KRAB and SCAN domains 1)
Species: Mus musculus
Database: DoRothEA
Confidence scale: A (highest, curated) to E (lowest, predicted from motifs or co-expression)

Confidence C, positive mode of regulation (44):
- Aldh3b1 (aldehyde dehydrogenase 3 family, member B1)
- Prr5 (proline rich 5 (renal))
- Ralgds (ral guanine nucleotide dissociation stimulator)
- Whrn (whirlin)
- Rab11fip5 (RAB11 family interacting protein 5 (class I))
- Dab2ip (disabled 2 interacting protein)
- Spag9 (sperm associated antigen 9)
- Elavl1 (ELAV like RNA binding protein 1)
- Egln3 (egl-9 family hypoxia-inducible factor 3)
- Sult2b1 (sulfotransferase family, cytosolic, 2B, member 1)
- Msi2 (musashi RNA-binding protein 2)
- Pip5kl1 (phosphatidylinositol-4-phosphate 5-kinase-like 1)
- Septin9 (septin 9)
- Epop (elongin BC and polycomb repressive complex 2 associated protein)
- Gabbr2 (gamma-aminobutyric acid type B receptor subunit 2)
- Iqcg (IQ motif containing G)
- Adgrg1 (adhesion G protein-coupled receptor G1)
- Arhgap22 (Rho GTPase activating protein 22)
- Hook2 (hook microtubule tethering protein 2)
- Ttc7b (tetratricopeptide repeat domain 7B)
- Rapgef3 (Rap guanine nucleotide exchange factor (GEF) 3)
- Rhod (ras homolog family member D)
- Chd9 (chromodomain helicase DNA binding protein 9)
- Bicra (BRD4 interacting chromatin remodeling complex associated protein)
- Arhgef19 (Rho guanine nucleotide exchange factor 19)
- Nfasc (neurofascin)
- Ripor1 (RHO family interacting cell polarization regulator 1)
- Rai1 (retinoic acid induced 1)
- Ube2l3 (ubiquitin-conjugating enzyme E2L 3)
- Ticam1 (TIR domain containing adaptor molecule 1)
- Capzb (capping actin protein of muscle Z-line subunit beta)
- Cyrib (CYFIP related Rac1 interactor B)
- Med15 (mediator complex subunit 15)
- Ephb4 (Eph receptor B4)
- Cyth1 (cytohesin 1)
- Crb2 (crumbs family member 2)
- Fhad1 (forkhead-associated phosphopeptide binding domain 1)
- Ablim2 (actin-binding LIM protein 2)
- Actb (actin, beta)
- Smox (spermine oxidase)
- Ltbp3 (latent transforming growth factor beta binding protein 3)
- Gas2l1 (growth arrest-specific 2 like 1)
- Baz2a (bromodomain adjacent to zinc finger domain, 2A)
- Ptprf (protein tyrosine phosphatase receptor type F)
